Muscular hypotonia of the trunk
Homo sapiens, Enrichr library DisGeNET

Set type: genes associated with a disease
Resource: https://www.disgenet.org

Genes (85):
ABCC8, AFG2A, AIMP1, ALG3, ALG6, AMPD2, AP3D1, AP4S1, ARX, ASNS, ATAD3A, CASK, CERT1, CHMP1A, COG4, COL11A2, COL2A1, DARS1, DCX, DDC, DHX30, EXOSC3, FGF12, GCK, GFM1,
GJC2, GLYCTK, GM2A, GPHN, GRIN2D, HYCC1, IER3IP1, IFIH1, INS, ISCA2, KCNJ11, KIDINS220, LIPT1, MBOAT7, MECP2, MRPS22, NALCN, NDUFB11, NECAP1, NEDD4L, NEXMIF, NSMCE3, NSUN2, OCLN, OPA1,
PAFAH1B1, PAM16, PCCA, PCCB, PCLO, PDE10A, PDX1, PIGA, PIGY, PIK3R2, PLCB1, PNPO, PTS, PYCR2, RAB18, RAB3GAP2, SAMHD1, SLC13A5, SLC18A2, SLC19A3, SLC25A19, SLC39A14, SLC6A3, SMG9, SOX10,
SPR, STXBP1, TARS2, TH, TMTC3, TREX1, TSEN2, TUBB3, VPS11, WWOX
